Set: positive regulation of protein tyrosine kinase activity
Species: Homo sapiens
Database: Harmonizome dataset GO Biological Process Annotations
Description: Any process that increases the rate, frequency, or extent of protein tyrosine kinase activity. (Gene Ontology, GO_0061098)
Link: http://amigo.geneontology.org/amigo/term/GO:0061098
Set type: biological process
Association: gene-biological process associations from curated gene annotations
Measurement: association by literature curation

Genes (34):
- ABI1 (abl interactor 1)
- ACE (angiotensin I converting enzyme)
- ADAM17 (ADAM metallopeptidase domain 17)
- ADORA1 (adenosine A1 receptor)
- ADRA2A (adrenoceptor alpha 2A)
- ADRA2B (adrenoceptor alpha 2B)
- ADRA2C (adrenoceptor alpha 2C)
- AFAP1L2 (actin filament associated protein 1 like 2)
- AGT (angiotensinogen)
- CCL5 (C-C motif chemokine ligand 5)
- CD24 (CD24 molecule)
- CSF1R (colony stimulating factor 1 receptor)
- DOK7 (docking protein 7)
- DVL2 (dishevelled segment polarity protein 2)
- EGF (epidermal growth factor)
- EPGN (epithelial mitogen)
- ERBB3 (erb-b2 receptor tyrosine kinase 3)
- ERCC6 (ERCC excision repair 6, chromatin remodeling factor)
- EREG (epiregulin)
- FBXW7 (F-box and WD repeat domain containing 7)
- GAS6 (growth arrest specific 6)
- GHRL (ghrelin and obestatin prepropeptide)
- GPRC5B (G protein-coupled receptor class C group 5 member B)
- GREM1 (gremlin 1, DAN family BMP antagonist)
- LRP8 (LDL receptor related protein 8)
- NEURL1 (neuralized E3 ubiquitin protein ligase 1)
- PAK2 (p21 (RAC1) activated kinase 2)
- PDGFB (platelet derived growth factor subunit B)
- PTPN1 (protein tyrosine phosphatase non-receptor type 1)
- RELN (reelin)
- SRCIN1 (SRC kinase signaling inhibitor 1)
- TGFA (transforming growth factor alpha)
- UNC119 (unc-119 lipid binding chaperone)
- WNT3A (Wnt family member 3A)
